familial hypercholesterolemia
Rattus norvegicus, Alliance of Genome Resources disease annotations

A familial hyperlipidemia characterized by very high levels of low-density lipoprotein (LDL) and early cardiovascular disease.

Identifier: DOID:13810
Synonyms: APOA2-RELATED CONDITION; familial hyperbetalipoproteinaemia; familial hypercholesteremia; familial hypercholesterolemias; FH; FHC
Parent terms: is a Hypercholesterolemia; is a Hyperlipoproteinemia Type II
Child terms with annotated genes: autosomal recessive hypercholesterolemia (1)
Evidence codes: IDA direct assay; IEA electronic annotation; IMP mutant phenotype

Associated genes (16):
- Adrb2 (adrenoceptor beta 2): implicated via orthology, IEA based on ADRB2 (Hsa)
- Apoa1 (apolipoprotein A1): implicated via orthology, IEA based on APOA1 (Hsa)
- Apoa2 (apolipoprotein A2): implicated via orthology, IEA based on APOA2 (Hsa)
- Apob (apolipoprotein B): implicated via orthology, IEA based on APOB (Hsa)
- Apoe (apolipoprotein E): implicated, IMP PMID:29166645; IMP (Apoe<em1Sage>) PMID:29166645; IMP (Apoe<em1Ejt>) PMID:29166645
- Ephx2 (epoxide hydrolase 2): implicated via orthology, IEA based on EPHX2 (Hsa)
- Ghr (growth hormone receptor): implicated via orthology, IEA based on GHR (Hsa)
- Gk (glycerol kinase): implicated, IDA PMID:10642898
- Ldlr (low density lipoprotein receptor): implicated via orthology, IEA based on LDLR (Hsa), Ldlr (Mmu)
- Mmp9 (matrix metallopeptidase 9): marker via orthology, IEA based on MMP9 (Hsa)
- Mttp (microsomal triglyceride transfer protein): implicated via orthology, IEA based on MTTP (Hsa)
- Pcsk9 (proprotein convertase subtilisin/kexin type 9): implicated via orthology, IEA based on PCSK9 (Hsa)
- Pon2 (paraoxonase 2): implicated via orthology, IEA based on PON2 (Hsa)
- Ppp1r17 (protein phosphatase 1, regulatory subunit 17): implicated via orthology, IEA based on PPP1R17 (Hsa)
- Rbp4 (retinol binding protein 4): marker via orthology, IEA based on RBP4 (Hsa)
- Serpine1 (serpin family E member 1): marker via orthology, IEA based on SERPINE1 (Hsa)

Further genes annotated to more specific terms (1):
Ldlrap1
